# meiotic spindle assembly checkpoint signaling

Organism: Arabidopsis thaliana
Source: Gene Ontology annotations
Aspect: biological process
Evidence codes: IBA biological aspect of ancestor

A signal transduction process that contributes to a meiotic spindle assembly checkpoint, that delays the metaphase/anaphase transition of a meiotic cell cycle until the spindle is correctly assembled and chromosomes are attached to the spindle.

Genes annotated directly (1):
- PPK1 (putative protein kinase 1): involved in, IBA

Identifier: GO:0033316
Synonyms: meiotic spindle assembly checkpoint; signal transduction involved in meiotic spindle assembly checkpoint
Parent terms: is a meiotic spindle checkpoint signaling; is a spindle assembly checkpoint signaling
